positive regulation of cell killing
Homo sapiens, Harmonizome dataset GO Biological Process Annotations 2023

Any process that activates or increases the frequency, rate or extent of cell killing. (Gene Ontology, GO_0031343)

Link: http://amigo.geneontology.org/amigo/term/GO_0031343
Set type: biological process
Association: gene-biological process associations from curated gene annotations
Measurement: association by literature curation

Genes (7):
PRF1, CLEC7A, MAPK8, IFNG, FCER2, NOS2, SYK
